Transcription factor: HINFP (histone H4 transcription factor)
Species: Homo sapiens
Database: ChEA3, ARCHS4 co-expression library
Content: the 300 genes whose expression follows the factor's most closely across public RNA-seq samples

Co-expressed genes (300):
CA5A, FAM221A, TSLIG3C, ZBTB8B, ZNF793, AP4S1, WTIP, ZNF713, ZNF556, CCDC122, SLC35E3, KIR3DX1, RPS6KA5, MCF2L2, PGBD4, ACOT11, CYSLTR1, NPFFR1, PKD1L2, HNRNPA1P54, TMEM212, MPV17L, TCF23, TLCD2, FAM228B,
ZNF431, OLA1P3, SHISA9, C5AR2, ADAMTSL3, WDPCP, BCAS4, TRIM73, ZNF26, ZBTB8A, TRIM72, PCDHA4, ZNF774, CCDC125, METTL21A, ASB3, MORN3, TMEM266, ZNF891, CFAP69, LRRC57, ZNF506, HCAR1, TMEM192, RILPL1,
ACBD7, GTF2IRD2, NMNAT1, MTO1, HELB, PCDHB1, ZNF383, ZNF445, OR7D2, HTN1, SPIRE2, INO80C, CLN3, ZNF554, HERC2P8, ZNF674, HERC2P5, TMEM116, ZNF850, C2CD3, MRPS17P1, SH2D3A, CATSPERG, TCAF2, IZUMO2,
OPA3, GEMIN6, TCEANC2, ZNF8, FRK, TOGARAM2, AP1M1, ZNF665, CNKSR3, SCLY, RPAP2, ZNF70, PPP5D1P, CYB5R5, KIF6, INTU, CLN5, GABPB2, ZNF382, ODF2L, SPATA6L, XPNPEP3, P2RX5-TAX1BP3, TTC7B, ORC4,
ADGRD2, RASEF, PDE4C, MYLK3, SLC9A4, GNRHR2, NUGGC, TMEM213, CFAP54, PDZD7, F2RL3, DMAC2L, CNR2, SCAND2P, FAM227A, EFCAB12, KIAA1328, SLC25A16, DAPK2, AGO3, ABCA9, ASTN2, ZNF562, POLR2J3, ZNF320,
MOGAT3, FSIP2, SLC25A45, ZNF716, TPH2, ASPA, HYKK, MIPOL1, XKR9, SLC27A5, RHBG, ZNF785, PCSK7, PAAF1, SULT1B1, CFAP74, GALR1, METTL2B, MGAT4C, LRRC74B, GSTO2, SLC14A2, TMEM182, PLA2G4C, REXO1L1P,
ATP1A4, TSPAN10, CYP27C1, ZBTB25, CCDC30, PDE11A, LINC02210, KCTD19, CA5B, ABCC9, PSPN, USHBP1, USP8, TAF8, RDH13, KCNV1, OPHN1, ZNF99, ZNF829, SPRYD4, GK5, GADL1, SLC26A8, ZDHHC24, PCDHGA6,
PXMP4, RNFT2, TMEM105, RBM22P2, ZNF101, ZNF843, OPRD1, ZNF519, EFCAB3, FBXO48, WHAMMP3, ATP9B, ZNF37BP, ADAM32, FOXL2NB, TFAP4, FBXO15, ELOCP4, NMTRS-TGA3-1, IGHD1-1, IGHD1-14, IGHD1-20, IGHD1-26, IGHD1-7, IGHD1OR15-1A,
IGHD1OR15-1B, IGHD2-21, IGHD4-11, IGHD4-17, IGHD4-23, IGHD4-4, IGHD4OR15-4A, IGHD4OR15-4B, IGHD5-12, IGHD5-18, IGHD5-24, IGHD5-5, IGHD5OR15-5A, IGHD5OR15-5B, IGHD6-13, IGHD6-19, IGHD6-25, IGHD6-6, IGHD7-27, IGHVIII-22-2, TRBD1, TRDD1, TRDD2, TRDD3, MTND3P3,
TRIM60P10Y, SFXN2, CFAP92, GANAB, CCDC169, SLFN12L, NOS1, U2AF2, MPLKIP, IGHD3OR15-3A, IGHD3OR15-3B, TSPY21P, KRTAP5-14P, GTF2IP7, ELOCP13, LHFPL5, DMC1, ZNF670-ZNF695, MTFMT, WFDC1, SLC36A2, ZNF471, RILPL2, AKR1B15, PLEKHD1,
RASGRP3, HYPK, MANSC1, YWHAEP2, TSPY16P, EYS, KIAA2012, PARP15, RAD51D, KCNB1, ATP10B, ELOCP9, IGHD2OR15-2A, IGHD2OR15-2B, TRIM41, PEX26, STPG1, CEP43, IDO2, AMD1P4, PDCD6IPP2, ABHD1, GLB1L3, CABP4, MAS1,
SLC52A1, ZBTB3, RAD23B, ZKSCAN3, RPS6P20, CDY8P, CDKL5, NEDD4, NFE2L1, GRAMD4P3, CCNB3P1, ORAI2, PTGES3L, NXNL2, MARVELD3, HEMK1, FAM153CP, LYPD5, ZNF557, EFCAB6, TERB1, KCNE4, CATIP, UBXN2A, MTND3P20
